microRNA set: Prox1
Species: Mus musculus
Database: miEAA, NPInter mature

microRNAs (3):
- mmu-miR-1190
- mmu-miR-1950
- mmu-miR-717
